EEG with focal sharp slow waves
Homo sapiens, Human Phenotype Ontology gene annotations

EEG with focal sharp transient waves of a duration between 80 and 200 msec followed by a slow wave.

Identifier: HP:0011195
Parent terms: is a EEG with focal epileptiform discharges
Child terms with annotated genes: EEG with occipital sharp slow waves (1); EEG with temporal sharp slow waves (2); EEG with frontal sharp slow waves (2); EEG with central sharp slow waves (1)

Genes with this phenotype in their diseases (13):
- AKT3 (AKT serine/threonine kinase 3): Hemimegalencephaly (ORPHA:99802, frequent)
- CACNA1A (calcium voltage-gated channel subunit alpha1 A): Lennox-Gastaut syndrome (ORPHA:2382, very frequent)
- CHD2 (chromodomain helicase DNA binding protein 2): Lennox-Gastaut syndrome (ORPHA:2382, very frequent)
- CUX2 (cut like homeobox 2): Lennox-Gastaut syndrome (ORPHA:2382, very frequent)
- DNM1 (dynamin 1): Lennox-Gastaut syndrome (ORPHA:2382, very frequent)
- GABRB3 (gamma-aminobutyric acid type A receptor subunit beta3): Lennox-Gastaut syndrome (ORPHA:2382, very frequent)
- HID1 (HID1 domain containing): developmental and epileptic encephalopathy 105 with hypopituitarism (OMIM:619983, 6/7)
- JKAMP (JNK1/MAPK8 associated membrane protein): neurodevelopmental disorder with seizures and impaired intellectual and language development (OMIM:621533, 2/2)
- MAPK10 (mitogen-activated protein kinase 10): Lennox-Gastaut syndrome (ORPHA:2382, very frequent)
- MTOR (mechanistic target of rapamycin kinase): Hemimegalencephaly (ORPHA:99802, frequent)
- PIK3CA (phosphatidylinositol-4,5-bisphosphate 3-kinase catalytic subunit alpha): Hemimegalencephaly (ORPHA:99802, frequent)
- SCN1A (sodium voltage-gated channel alpha subunit 1): Lennox-Gastaut syndrome (ORPHA:2382, very frequent)
- ZFHX3 (zinc finger homeobox 3): idiopathic generalized epilepsy 20 (OMIM:621500, 1/1)

Further genes annotated to more specific terms (2):
- GNB1 (G protein subunit beta 1)
- AFG2A (AAA ATPase AFG2A)
